Organism: Homo sapiens
Source: ChEA3 tissue library, heart
Content: genes co-expressed with the factor in samples of this tissue

Co-expressed genes (300):
KIZ, FAM91A1, SERHL2, ANG, LIAT1, RP11-23J9.7, AL365273.1, ZNF137P, ZNF512, RP11-611O2.3, CCDC197, PARG, KLRA1P, SLC30A5, UBXN8, ERMAP, MRPS31P4, SMIM26, YTHDF3, SEC16B, UCHL3, STRIP1, ZNF883, ZNF337, MRPS31P5,
ZNF57, IQCH, RP11-295P9.13, PPIEL, ERVK3-1, RP11-848P1.9, SCAMP1, FAM231D, RPS4XP16, GFOD3P, C10orf143, RP11-27I1.4, AC010547.9, ZNF550, FAM86HP, DNAAF4, GS1-114I9.3, ADAM21, RPL23AP87, ABCB1, ARMH1, RP4-777O23.3, SMURF2P1, RP11-453E17.3, FAM187A,
VPS11, TMED6, ZCCHC18, FBXW10B, BMS1P4, AF011889.5, RP11-113D6.10, RP11-795F19.5, PLGLB2, AGAP10P, RAET1G, TSTD3P, EXO5, INTS12, ACMSD, EIF4ENIF1, SP140, GS1-259H13.13, ENO4, PSCA, RP11-50E11.2, PFN1P6, PCBP2, PTCHD3P1, RPSAP41,
FSIP1, CASP8AP2, NT5C1B, CCDC192, RP11-108M9.5, RP11-467J12.4, NOL12, AP000347.4, DNAAF19, FAM86FP, AC025335.1, ATE1OSP, FAM86EP, NEURL4, TEX21P, PDPK2P, RCAN3, RP11-55J15.2, SRP54-AS1, INCA1, FTCDNL1, SERGEF, BMS1P3, CBR3, RPL23AP53,
OR8T1P, BMS1P22, RP11-495P10.10, NUPR2, MIPEPP3, GOLGA8M, HLA-J, REP15, MRPL46, SUGT1P1, AC009120.3, WEE2, ERLEC1P1, GLUD1P2, KDM8, RP11-419C5.2, FAM91A3P, SLC22A4, DEFB109D, RP4-614O4.11, RP11-343C2.9, C14orf93, C4BPA, CALHM6, KRTAP5-2,
HCG27, SYNJ2BP-COX16, C20orf204, C1QTNF9B, PCED1B, H2BP1, CH17-478G19.2, MEI4, ALG1L2, RP11-553K23.2, SAXO2, CENPBD1P, AC016582.2, TPTE2P6, INHCAP, GJA9, GCSHP3, ENPP7P4, KCNE2, DFFBP1, PDXDC1, GLUD1P3, TP53TG3D, RP11-204M4.2, LINC00674,
PGBD4P3, RP11-106M3.2, LMO7DN, RP11-403I13.4, RAB44, ZBTB45P1, ALX3, CYP27B1, OR2C3, AC007389.1, RPS21P4, MKRN3, MRPL35P3, RP11-353N4.5, FUT4, SEPTIN14P19, ZBTB32, RP11-23J9.6, RP11-145E5.5, RP11-382B18.5, CD99P1, RP11-274B21.13, AC093642.5, NBEAP3, RP11-834C11.7,
ULK4P2, AC010642.2, RP11-1223D19.2, RP11-903H12.5, HSD17B6, PKD1L3, C3orf80, ULK4P1, RP3-465N24.5, CD27, MGAM2, KRT13, SUGT1P3, RASA4DP, DMBT1, UBE2U, TP53TG3, VDAC1P8, RP11-262H14.11, LA16C-60H5.7, AP002884.2, BPI, HCG22, ZNF705A, DGCR5,
ZFP92, RP11-65B7.2, UGT1A6, PPP1R2, ANKRD18DP, OR5BK1P, AC108938.5, LA16C-306E5.2, RP11-206L10.8, RP11-475I24.9, SMIM2, RP11-213G2.1, RP11-73B2.6, RP11-111F5.5, OR2A1, ULK4P3, DPYS, BMS1P21, SPDYE18, CEP164P1, RP11-274B21.12, RP11-885B4.2, BMS1P7, RPL23AP1, RP11-403P17.5,
CTD-2547E10.6, RP13-33H18.1, CTC-459F4.6, TAT, PFN1P3, AC090958.5, SCGB1A1, PRSS21, KRTAP5-11, RP11-84A14.6, CYP4F2, MT1DP, FAM238A, AC000095.12, AC092835.2, ANOS2P, RP4-803A2.2, DEFB109B, RP11-17M15.2, F11, NR2E3, PRSS51, PPP1R42, LY6D, FAM3D,
RPL23AP49, SULT1A3, KRT4, MUC22, SAA2-SAA4, XXBAC-BPG181B23.6, FAM25A, TRIM26BP, CH17-13I23.3, CDR1, MISFA, RP11-369J21.13, XX-FW81066F1.2, RP11-123K3.4, MRPL36, AC144568.4, HSFY2, SNX18P26, RP11-343C2.7, STPG4, ATP2C2, LRTM3, SAA4, ALDH3B2, RBBP4P2,
ENDOU, GHRL, ACOT6, PPP1R2P1, RNASE3, ADAM20P1, CTD-2666L21.1, CTD-2285G11.1, RPL23AP64, NPM1P23, RP11-848G14.2, KRT18P34, AC243587.1, HMGN2P5, AC018804.6, RRN3P2, CTC-295J13.3, TMEM139, RP11-6L6.2, PDZK1P1, CCDC196, ACKR5, CH17-385C13.2, FAM182B, CICP16

Transcription factor: ZNF23 (zinc finger protein 23)
